Organism: Rattus norvegicus
Source: miEAA, miRWalk GO mature

microRNAs (1):
rno-miR-181a-5p

microRNA set: GO0001919 regulation of receptor recycling
